Phenotype: Total intestinal aganglionosis
Species: Homo sapiens
Database: Human Phenotype Ontology gene annotations
Description: A congenital defect characterized by the lack of ganglion cells in the entire intestine, i.e., the aganglionic segment comprises the entire large and small bowel.
Identifier: HP:0005241
Parent terms: is a Abnormal enteric ganglion morphology

Genes with this phenotype in their diseases (1):
- EDNRB (endothelin receptor type B): ABCD syndrome (OMIM:600501, 1/1)
